# Sertoli cell-only syndrome

Organism: Caenorhabditis elegans
Source: Alliance of Genome Resources disease annotations
Evidence codes: IEA electronic annotation

A male infertility disease characterized by male sterility, has material basis in azospermia without abnormal sexual development.

Associated genes (4):
- hrpl-1 (RRM domain-containing protein): marker via orthology, IEA based on HNRNPL (Hsa)
- kin-4 (non-specific serine/threonine protein kinase): implicated via orthology, IEA based on Mast4 (Mmu)
- laf-1 (ATP-dependent RNA helicase laf-1): implicated via orthology, IEA based on bel (Dme)
- vbh-1 (RNA helicase): implicated via orthology, IEA based on bel (Dme)

Identifier: DOID:0050457
Synonyms: Del Castillo syndrome; germinal cell aplasia
Parent terms: is a male infertility; is a syndrome
